microRNA set: Trim27
Species: Mus musculus
Database: miEAA, miRTarBase mature

microRNAs (11):
- mmu-miR-10a-5p
- mmu-miR-10b-5p
- mmu-miR-1195
- mmu-miR-1946a
- mmu-miR-3089-5p
- mmu-miR-339-5p
- mmu-miR-546
- mmu-miR-665-3p
- mmu-miR-690
- mmu-miR-706
- mmu-miR-804
